GO term: positive regulation of hyaluranon cable assembly
Species: Homo sapiens
Database: Gene Ontology annotations
Description: Any process that activates or increases the frequency, rate or extent of hyaluranon cable assembly.
Identifier: GO:1900106
Synonyms: activation of HA cable assembly; positive regulation of HA cable assembly; up regulation of HA cable assembly; up regulation of hyaluranon cable assembly; up-regulation of HA cable assembly; up-regulation of hyaluranon cable assembly
Parent terms: is a positive regulation of cellular component biogenesis; is a positive regulation of cellular component organization; is a regulation of hyaluranon cable assembly
Regulates: positively regulates hyaluranon cable assembly
Aspect: biological process
Evidence codes: IDA direct assay

Genes annotated directly (3):
- BMP7 (bone morphogenetic protein 7): involved in, IDA PMID:15100360
- HYAL1 (hyaluronidase 1): involved in, IDA PMID:16900089
- HAS3 (hyaluronan synthase 3): involved in, IDA PMID:16900089
